Organism: Arabidopsis thaliana
Source: Gene Ontology annotations
Aspect: molecular function
Evidence codes: IBA biological aspect of ancestor; IDA direct assay

Genes annotated directly (1):
- AT4G31040 (CemA-like proton extrusion protein-like protein): enables, IDA PMID:40650908

Genes annotated directly: enables, IBA (4):
AT1G07025, AT2G30160, AT4G27850, VIT1

GO term: ferrous iron transmembrane transporter activity
Enables the transfer of ferrous iron (Fe(II) or Fe2+) ions from one side of a membrane to the other.
Identifier: GO:0015093
Parent terms: is a iron ion transmembrane transporter activity
